# cell component localization variant

Organism: Caenorhabditis elegans
Source: WormEnrichr library Phenotype AutoRIF
Set type: genes linked to the term through PubMed papers that mention both

Genes (10):
aex-3, C56E6.2, cah-1, cah-6, glr-1, hcp-3, htz-1, lig-4, pdr-1, sol-1
